response to corticosteroid
Danio rerio, Gene Ontology annotations

Any process that results in a change in state or activity of a cell or an organism (in terms of movement, secretion, enzyme production, gene expression, etc.) as a result of a corticosteroid hormone stimulus. A corticosteroid is a steroid hormone that is produced in the adrenal cortex. Corticosteroids are involved in a wide range of physiologic systems such as stress response, immune response and regulation of inflammation, carbohydrate metabolism, protein catabolism, blood electrolyte levels, and behavior. They include glucocorticoids and mineralocorticoids.

Identifier: GO:0031960
Synonyms: response to corticosteroid stimulus
Parent terms: is a response to steroid hormone
Child terms with annotated genes: response to glucocorticoid (3); cellular response to corticosteroid stimulus (1)
Aspect: biological process
Evidence codes: IMP mutant phenotype

Genes annotated directly (1):
- mc2r (melanocortin 2 receptor): acts upstream of or within, IMP PMID:41639367

Further genes annotated to more specific terms (3):
crhr1, cyp2k22, sstr2a
